Organism: Homo sapiens
Source: Enrichr library PhenGenI Association 2021
Set type: genes mapped to variants associated with a trait
Resource: https://www.ncbi.nlm.nih.gov/gap/phegeni

Genes (33):
- AMPH (amphiphysin)
- ANKRD31 (ankyrin repeat domain 31)
- ARL2BPP6 (ARF like GTPase 2 binding protein pseudogene 6)
- C1QTNF7 (C1q and TNF related 7)
- CADPS (calcium dependent secretion activator)
- CCN3 (cellular communication network factor 3)
- CPEB2 (cytoplasmic polyadenylation element binding protein 2)
- DRD1 (dopamine receptor D1)
- ENPP2 (ectonucleotide pyrophosphatase/phosphodiesterase 2)
- EPDR1 (ependymin related 1)
- HSD17B2 (hydroxysteroid 17-beta dehydrogenase 2)
- KRT18P21 (keratin 18 pseudogene 21)
- KRT18P63 (keratin 18 pseudogene 63)
- LINC02694 (long independently transcribed non-coding RNA 2694)
- LINC02915 (long independently transcribed non-coding RNA 2915)
- LRRC36 (leucine rich repeat containing 36)
- MPHOSPH6 (M-phase phosphoprotein 6)
- NEIL3 (nei like DNA glycosylase 3)
- OTOL1 (otolin 1)
- PGAM4P2 (phosphoglycerate mutase family member 4 pseudogene 2)
- RNA5SP31 (RNA, 5S ribosomal pseudogene 31)
- RNU6-72P (RNA, U6 small nuclear 72, pseudogene)
- RPL21P46 (ribosomal protein L21 pseudogene 46)
- RPS6P4 (ribosomal protein S6 pseudogene 4)
- RPSAP8 (ribosomal protein SA pseudogene 8)
- SLC35F1 (solute carrier family 35 member F1)
- SLITRK6 (SLIT and NTRK like family member 6)
- STARD3NL (STARD3 N-terminal like)
- STX8 (syntaxin 8)
- TDRD3 (tudor domain containing 3)
- TENM3 (teneurin transmembrane protein 3)
- TOMM22P6 (TOMM22 pseudogene 6)
- XRCC6P5 (X-ray repair cross complementing 6 pseudogene 5)

Set: Intra-Abdominal Fat
